Organism: Macaca mulatta
Source: Gene Ontology annotations
Aspect: molecular function
Evidence codes: IBA biological aspect of ancestor; IEA electronic annotation

Genes annotated directly (3):
- ADRA1B (adrenoceptor alpha 1B): enables, IBA; IEA
- ADRA1D (adrenoceptor alpha 1D): enables, IBA; IEA
- ADRA1A (adrenoceptor alpha 1A): enables, IBA; IEA

GO term: alpha1-adrenergic receptor activity
Combining with epinephrine or norepinephrine to initiate a change in cell activity via activation of a G protein, with pharmacological characteristics of alpha1-adrenergic receptors; the activity involves transmitting the signal to the Gq alpha subunit of a heterotrimeric G protein.
Identifier: GO:0004937
Synonyms: alpha1 adrenoceptor
Parent terms: is a alpha-adrenergic receptor activity
